GO term: pronephros development
Species: Xenopus laevis
Database: Gene Ontology annotations
Description: The process whose specific outcome is the progression of the pronephros over time, from its formation to the mature structure. In mammals, the pronephros is the first of the three embryonic kidneys to be established and exists only transiently. In lower vertebrates such as fish and amphibia, the pronephros is the fully functional embryonic kidney and is indispensable for larval life.
Identifier: GO:0048793
Synonyms: pronephric kidney development
Parent terms: is a kidney development
Child terms with annotated genes: pronephric field specification (2); cell proliferation involved in pronephros development (1); nephrostome development (1); pronephric nephron development (15); pronephric duct development (2); glomus development (6); pronephros morphogenesis (9)
Aspect: biological process
Evidence codes: IEA electronic annotation; IEP expression pattern; IGI genetic interaction; IMP mutant phenotype; ISS sequence or structural similarity; TAS traceable author statement

Genes annotated directly (18):
- chrd.S (chordin, gene 1 S homeolog): acts upstream of or within, IMP PMID:17106888
- cirbp.L (cold inducible RNA binding protein L homeolog): acts upstream of or within, IMP PMID:11018519; IEP PMID:9602141
- hey1.S (hes related family bHLH transcription factor with YRPW motif 1 S homeolog): acts upstream of or within, IMP PMID:16818449
- irx3.L (iroquois homeobox 3 L homeolog): acts upstream of or within, IMP PMID:17875669; IMP PMID:18715948
- lhx1.L (LIM homeobox 1 L homeolog): acts upstream of or within, IGI with LOC108697493 PMID:10491256; IMP PMID:11112328; TAS PMID:12490201
- map3k10.L (mitogen-activated protein kinase kinase kinase 10 L homeolog): acts upstream of or within, IMP PMID:12591241
- ndrg1.L (N-myc downstream regulated 1 L homeolog): acts upstream of or within, IEP PMID:12943662
- osr1.L (odd-skipped related transcription factor 1 L homeolog): acts upstream of or within, IMP PMID:17011543; IEA
- osr1.S (odd-skipped related transcription factor 1 S homeolog): acts upstream of or within, IEA
- osr2.L (odd-skipped related transcription factor 2 L homeolog): acts upstream of or within, ISS; IEA
- osr2.S (odd-skipped related transcription factor 2 S homeolog): acts upstream of or within, IMP PMID:17011543; IEA
- pdzk1ip1.S (pdzk1 interacting protein 1 S homeolog): acts upstream of or within, IMP PMID:19909807
- wls.L (wntless Wnt ligand secretion mediator L homeolog): acts upstream of or within, IMP PMID:19223472
- wnt11.S (Wnt family member 11 S homeolog): acts upstream of or within, IMP PMID:19582868
- wnt11b.L (wingless-type MMTV integration site family, member 11B L homeolog): acts upstream of or within, IMP PMID:19582868
- wt1.L (WT1 transcription factor L homeolog): acts upstream of or within, IEP PMID:8917094
- wt1.S (WT1 transcription factor S homeolog): acts upstream of or within, IMP PMID:16574097; IEP PMID:8725280
- zfp36l2.L (ZFP36 ring finger protein-like 2 L homeolog): acts upstream of or within, IMP PMID:12914788

Genes annotated directly: acts upstream of or within, ISS (8):
triap1.S, cirbp.S, ndrg1.S, zfp36l2.S, pax8.L, triap1.L, foxc1.L, sox7.L

Shown not to apply (2):
- irx4.L (iroquois homeobox 4 L homeolog): acts upstream of or within, IMP PMID:18715948
- irx5.L (iroquois homeobox 5 L homeolog): acts upstream of or within, IMP PMID:18715948

Further genes annotated to more specific terms (11):
- irx1.S (iroquois homeobox 1 S homeolog)
- lmx1b.S (LIM homeobox transcription factor 1, beta, gene 1 S homeolog)
- tcf21.L (transcription factor 21 L homeolog)
- irx1.L (iroquois homeobox 1 L homeolog)
- wnt4.L (Wnt family member 4 L homeolog)
- mecom.S (MDS1 and EVI1 complex locus S homeolog)
- ube2d4.L (ubiquitin conjugating enzyme E2 D4 L homeolog)
- invs.L (inversin L homeolog)
- fzd8.L (frizzled class receptor 8 L homeolog)
- grem1.L (gremlin 1, DAN family BMP antagonist L homeolog)
- prdm15.L (PR domain 15 L homeolog)
